Gene list: REACTOME_MITOCHONDRIAL_TRANSLATION_ELONGATION
Species: Homo sapiens
Database: MSigDB 2026.2.Hs, Reactome pathways
Description: Mitochondrial translation elongation
Exact source: R-HSA-5389840

Members (90):
- MRPL50 (mitochondrial ribosomal protein L50)
- MRPL38 (mitochondrial ribosomal protein L38)
- MT-RNR1 (mitochondrially encoded 12S RNA)
- MRPL52 (mitochondrial ribosomal protein L52)
- MRPS14 (mitochondrial ribosomal protein S14)
- MRPL21 (mitochondrial ribosomal protein L21)
- MRPS31 (mitochondrial ribosomal protein S31)
- MRPL23 (mitochondrial ribosomal protein L23)
- MRPS25 (mitochondrial ribosomal protein S25)
- MRPL36 (mitochondrial ribosomal protein L36)
- MRPS23 (mitochondrial ribosomal protein S23)
- MRPL10 (mitochondrial ribosomal protein L10)
- MRPL32 (mitochondrial ribosomal protein L32)
- MRPS17 (mitochondrial ribosomal protein S17)
- MRPL40 (mitochondrial ribosomal protein L40)
- MRPS34 (mitochondrial ribosomal protein S34)
- MRPS11 (mitochondrial ribosomal protein S11)
- MRPL42 (mitochondrial ribosomal protein L42)
- MRPL13 (mitochondrial ribosomal protein L13)
- MRPL20 (mitochondrial ribosomal protein L20)
- MRPL24 (mitochondrial ribosomal protein L24)
- MRPS18A (mitochondrial ribosomal protein S18A)
- DAP3 (death associated protein 3)
- MRPL48 (mitochondrial ribosomal protein L48)
- MRPL58 (mitochondrial ribosomal protein L58)
- MRPL47 (mitochondrial ribosomal protein L47)
- MRPS26 (mitochondrial ribosomal protein S26)
- MRPL16 (mitochondrial ribosomal protein L16)
- MT-RNR2 (mitochondrially encoded 16S RNA)
- MRPS9 (mitochondrial ribosomal protein S9)
- MRPS18C (mitochondrial ribosomal protein S18C)
- MRPL3 (mitochondrial ribosomal protein L3)
- MRPS16 (mitochondrial ribosomal protein S16)
- GFM1 (G elongation factor mitochondrial 1)
- MRPS12 (mitochondrial ribosomal protein S12)
- MRPS2 (mitochondrial ribosomal protein S2)
- MRPL45 (mitochondrial ribosomal protein L45)
- MRPL12 (mitochondrial ribosomal protein L12)
- MRPS15 (mitochondrial ribosomal protein S15)
- MRPL28 (mitochondrial ribosomal protein L28)
- TUFM (Tu translation elongation factor, mitochondrial)
- MRPS33 (mitochondrial ribosomal protein S33)
- MRPS28 (mitochondrial ribosomal protein S28)
- AURKAIP1 (aurora kinase A interacting protein 1)
- MRPL1 (mitochondrial ribosomal protein L1)
- MRPL2 (mitochondrial ribosomal protein L2)
- MRPL53 (mitochondrial ribosomal protein L53)
- MRPL54 (mitochondrial ribosomal protein L54)
- MRPS10 (mitochondrial ribosomal protein S10)
- MRPS27 (mitochondrial ribosomal protein S27)
- MRPL55 (mitochondrial ribosomal protein L55)
- MRPS35 (mitochondrial ribosomal protein S35)
- MRPL27 (mitochondrial ribosomal protein L27)
- MRPL30 (mitochondrial ribosomal protein L30)
- CHCHD1 (coiled-coil-helix-coiled-coil-helix domain containing 1)
- MRPS30 (mitochondrial ribosomal protein S30)
- MRPL57 (mitochondrial ribosomal protein L57)
- MRPL11 (mitochondrial ribosomal protein L11)
- MRPL39 (mitochondrial ribosomal protein L39)
- MRPL35 (mitochondrial ribosomal protein L35)
- MRPL14 (mitochondrial ribosomal protein L14)
- PTCD3 (pentatricopeptide repeat domain 3)
- GADD45GIP1 (GADD45G interacting protein 1)
- OXA1L (OXA1L mitochondrial inner membrane insertase)
- MRPS18B (mitochondrial ribosomal protein S18B)
- MRPS7 (mitochondrial ribosomal protein S7)
- MRPL46 (mitochondrial ribosomal protein L46)
- MRPS5 (mitochondrial ribosomal protein S5)
- MRPL18 (mitochondrial ribosomal protein L18)
- MRPL17 (mitochondrial ribosomal protein L17)
- MRPL9 (mitochondrial ribosomal protein L9)
- MRPL33 (mitochondrial ribosomal protein L33)
- MRPL34 (mitochondrial ribosomal protein L34)
- MRPL37 (mitochondrial ribosomal protein L37)
- MRPS6 (mitochondrial ribosomal protein S6)
- MRPS24 (mitochondrial ribosomal protein S24)
- TSFM (Ts translation elongation factor, mitochondrial)
- MRPL22 (mitochondrial ribosomal protein L22)
- MRPL15 (mitochondrial ribosomal protein L15)
- MRPS22 (mitochondrial ribosomal protein S22)
- ERAL1 (Era like 12S mitochondrial rRNA chaperone 1)
- MRPS21 (mitochondrial ribosomal protein S21)
- MRPL4 (mitochondrial ribosomal protein L4)
- MRPL49 (mitochondrial ribosomal protein L49)
- MRPL19 (mitochondrial ribosomal protein L19)
- KGD4 (alpha-ketoglutarate dehydrogenase subunit 4)
- MRPL41 (mitochondrial ribosomal protein L41)
- MRPL51 (mitochondrial ribosomal protein L51)
- MRPL43 (mitochondrial ribosomal protein L43)
- MRPL44 (mitochondrial ribosomal protein L44)
